Phenotype: increased spleen white pulp amount
Species: Mus musculus
Database: Mouse Genome Informatics, Mammalian Phenotype annotations of single-gene genotypes
Description: increase in the quantity of the parenchymatous tissue of the spleen that surrounds splenic blood vessels, consists of compact masses of lymphatic cells and is where foreign material removed from the blood is used to initiate an immune reaction that results in the production of antibodies
Identifier: MP:0008478
Synonyms: increased splenic white pulp amount
Parent terms: is a abnormal spleen white pulp morphology

Genes whose perturbation gives this phenotype (26):
- Steap3 (STEAP family member 3): Steap3<tm1.1Atel>/Steap3<tm1.1Atel> PMID:18617898
- Cdkn2c (cyclin dependent kinase inhibitor 2C): Cdkn2c<tm1Bbd>/Cdkn2c<tm1Bbd> PMID:10880462
- Dusp22 (dual specificity phosphatase 22): Dusp22<tm1Tht>/Dusp22<tm1Tht> PMID:24714587
- Tnip1 (TNFAIP3 interacting protein 1): Tnip1<tm1.1Pcoh>/Tnip1<tm1.1Pcoh> PMID:21606507
- Ighm (immunoglobulin heavy constant mu): Ighm<tm1(Bcl6)Rdf>/? PMID:15894265
- Bhlhe40 (basic helix-loop-helix family, member e40): Bhlhe40<tm1Tan>/Bhlhe40<tm1Tan> PMID:11668339
- B3gnt5 (UDP-GlcNAc:betaGal beta-1,3-N-acetylglucosaminyltransferase 5): B3gnt5<tm1Big>/B3gnt5<tm1Big> PMID:21087515; B3gnt5<tm2.1Big>/B3gnt5<tm2.1Big> PMID:21087515
- Bub1b (BUB1B, mitotic checkpoint serine/threonine kinase): Bub1b<tm1.1Hsl>/Bub1b<+> PMID:23878276
- Tbrg1 (transforming growth factor beta regulated gene 1): Tbrg1<tm1a(KOMP)Wtsi>/Tbrg1<tm1a(KOMP)Wtsi> PMID:25393878
- Foxp3 (forkhead box P3): Foxp3<sf>/Y PMID:2320565
- Apcs (amyloid P component, serum): Apcs<tm1Mpe>/Apcs<tm1Mpe> PMID:15147569; Apcs<tm1Mpe>/Apcs<+> PMID:15147569
- Cdkn2a (cyclin dependent kinase inhibitor 2A): Cdkn2a<tm1Rdp>/Cdkn2a<tm1Rdp> PMID:8620534
- Mfge8 (milk fat globule EGF and factor V/VIII domain containing): Mfge8<tm1Osa>/Mfge8<tm1Osa> PMID:15155946
- Dido1 (death inducer-obliterator 1): Dido1<tm1Cmar>/Dido1<tm1Cmar> PMID:16127461
- Tnfrsf13b (tumor necrosis factor receptor superfamily, member 13b): Tnfrsf13b<tm1Vmd>/Tnfrsf13b<tm1Vmd> PMID:11429549
- Slc4a4 (solute carrier family 4 (anion exchanger), member 4): Slc4a4<tm1Ges>/Slc4a4<tm1Ges> PMID:17192275
- Rbm38 (RNA binding motif protein 38): Rbm38<tm1.1Xch>/Rbm38<tm1.1Xch> PMID:25512531
- Lyn (Lyn proto-oncogene, Src family tyrosine kinase): Lyn<tm1Tya>/Lyn<tm1Tya> PMID:7584145
- Ikzf1 (IKAROS family zinc finger 1): Ikzf1<tm1Kge>/Ikzf1<+> PMID:7585946
- Ptprc (protein tyrosine phosphatase receptor type C): Ptprc<tm1Weis>/Ptprc<tm1Weis> PMID:11163182
- Tom1l2 (target of myb1-like 2 (chicken)): Tom1l2<Gt(XG909)Byg>/Tom1l2<Gt(XG909)Byg> PMID:18343975
- Grk6 (G protein-coupled receptor kinase 6): Grk6<tm1.1Mca>/Grk6<tm1.1Mca> PMID:23443560
- Flt3 (FMS-like tyrosine kinase 3): Flt3<tm1Dgg>/Flt3<tm1Dgg> PMID:17936561; Flt3<tm1Dgg>/Flt3<+> PMID:17936561; Flt3<tm2.1Dosm>/Flt3<+> PMID:24255108; 1 more
- Mirc30: Mirc30<tm1.2Rdf>/Mirc30<tm1.2Rdf> PMID:20060366
- Mxi1 (MAX interactor 1, dimerization protein): Mxi1<tm1Rdp>/Mxi1<tm1Rdp> PMID:9624006
- Tnfaip8l2 (tumor necrosis factor, alpha-induced protein 8-like 2): Tnfaip8l2<tm1Yhcn>/Tnfaip8l2<tm1Yhcn> PMID:18455983
